Gene list: Basal Cell Breast Human
Species: Homo sapiens
Database: Enrichr library CellMarker 2024
Set type: marker genes of a cell type
Resource: http://bio-bigdata.hrbmu.edu.cn/CellMarker/

Genes (9):
- CD24 (CD24 molecule)
- ESR1 (estrogen receptor 1)
- KIT (KIT proto-oncogene, receptor tyrosine kinase)
- KRT14 (keratin 14)
- KRT17 (keratin 17)
- KRT5 (keratin 5)
- MYLK (myosin light chain kinase)
- PGR (progesterone receptor)
- SNAI2 (snail family transcriptional repressor 2)
